# craniopharyngioma

Organism: Drosophila melanogaster
Source: Alliance of Genome Resources disease annotations
Evidence codes: IEA electronic annotation

A benign pituitary-region neoplasm that originates from Rathke's pouch. The two major histologic and clinical subtypes are adamantinous (or classical) craniopharyngioma and papillary craniopharyngioma. The adamantinous form presents in children and adolescents as an expanding cystic lesion in the pituitary region. The cystic cavity is filled with a black viscous substance and histologically the tumor is composed of adamantinomatous epithelium and areas of calcification and necrosis. Papillary craniopharyngiomas occur in adults, and histologically feature a squamous epithelium with papillations. (From Joynt, Clinical Neurology, 1998, Ch14, p50)

Associated genes (1):
- Pvr (PDGF- and VEGF-receptor related): marker via orthology, IEA based on PDGFRA (Hsa)

Identifier: DOID:3840
Synonyms: adult craniopharyngioma; adult craniopharyngiomas; Child Craniopharyngioma; Child Craniopharyngiomas; Craniopharyngiomas; neoplasm of Rathke's pouch
Parent terms: is a central nervous system benign neoplasm; is a neuroectodermal tumor
